GO term: vesicle transport along microtubule
Species: Gallus gallus
Database: Gene Ontology annotations
Description: The directed movement of a vesicle along a microtubule, mediated by motor proteins. This process begins with the attachment of a vesicle to a microtubule, and ends when the vesicle reaches its final destination.
Identifier: GO:0047496
Synonyms: microtubule-based vesicle localization
Parent terms: is a organelle transport along microtubule; is a vesicle cytoskeletal trafficking
Child terms with annotated genes: plus-end-directed vesicle transport along microtubule (2); synaptic vesicle transport along microtubule (10); retrograde neuronal dense core vesicle transport (2)
Aspect: biological process
Evidence codes: IBA biological aspect of ancestor; IEA electronic annotation

Genes annotated directly (3):
- DYNC1I1 (dynein cytoplasmic 1 intermediate chain 1): involved in, IEA
- HTT (huntingtin): involved in, IBA; IEA
- KIF5B (kinesin family member 5B): involved in, IBA; IEA

Genes annotated directly: involved in, IBA (9):
- TRAK1 (trafficking kinesin protein 1)
- VAMP7 (vesicle associated membrane protein 7)
- NDE1 (nudE neurodevelopment protein 1)
- KIF28P (kinesin family member 28, pseudogene)
- TRAK2 (trafficking kinesin protein 2)
- HAP1 (huntingtin associated protein 1)
- KIF16B (kinesin family member 16B)
- BICDL1 (BICD family like cargo adaptor 1)
- NDEL1 (nudE neurodevelopment protein 1 like 1)

Further genes annotated to more specific terms (14):
- AP3B2 (adaptor related protein complex 3 beta 2 subunit)
- AP3D1 (adaptor related protein complex 3 delta 1 subunit)
- AP3M1 (adaptor related protein complex 3 mu 1 subunit)
- AP3M2 (adaptor related protein complex 3 mu 2 subunit)
- AP3S1 (adaptor related protein complex 3 sigma 1 subunit)
- BLOC1S1 (biogenesis of lysosomal organelles complex 1 subunit 1)
- BLOC1S2 (biogenesis of lysosomal organelles complex 1 subunit 2)
- BLOC1S5 (biogenesis of lysosomal organelles complex 1 subunit 5)
- BLOC1S6 (biogenesis of lysosomal organelles complex 1 subunit 6)
- DTNBP1 (dystrobrevin binding protein 1)
- FYCO1 (FYVE and coiled-coil domain autophagy adaptor 1)
- KIF1A (kinesin family member 1A)
- KIF1B (kinesin family member 1B)
- RUFY4 (RUN and FYVE domain containing 4)
